# RISC complex (part 1 of 2)

Organism: Homo sapiens
Source: Gene Ontology annotations
Aspect: cellular component
Evidence codes: IBA biological aspect of ancestor; IDA direct assay; IEA electronic annotation; IGI genetic interaction; IPI physical interaction; NAS non-traceable author statement

A ribonucleoprotein complex that contains members of the Argonaute family of proteins, small interfering RNAs (siRNAs) or microRNAs (miRNAs), and miRNA or siRNA-complementary mRNAs, in addition to a number of accessory factors. The RISC complex is involved in posttranscriptional repression of gene expression through downregulation of translation or induction of mRNA degradation.

Genes annotated directly (18):
- AGO4 (argonaute RISC component 4): part of, IDA PMID:15260970; IDA PMID:19966796; NAS PMID:28781232; IBA; 1 more
- TARBP2 (TARBP2 subunit of RISC loading complex): part of, IDA PMID:17531811; IBA; IEA
- AGO3 (argonaute RISC catalytic component 3): part of, IDA PMID:15260970; IDA PMID:19966796; NAS PMID:28781232; IBA; 1 more
- TNRC6C (trinucleotide repeat containing adaptor 6C): part of, NAS PMID:28781232
- EIF4E (eukaryotic translation initiation factor 4E): part of, IDA PMID:20616046
- AGO2 (argonaute RISC catalytic component 2): part of, IDA PMID:15260970; IDA PMID:17531811; IDA PMID:17671087; IDA PMID:17932509; 9 more
- DHX9 (DExH-box helicase 9): part of, IDA PMID:17531811
- DDX6 (DEAD-box helicase 6): part of, IDA PMID:20616046
- MIR31 (microRNA 31): part of, IGI with AGO2 PMID:31012336
- PRKRA (protein activator of interferon induced protein kinase EIF2AK2): part of, IBA
- TNRC6A (trinucleotide repeat containing adaptor 6A): part of, IDA PMID:17671087; NAS PMID:28781232
- AGO1 (argonaute RISC component 1): part of, IDA PMID:15260970; IDA PMID:17932509; IDA PMID:19966796; NAS PMID:28781232; 2 more
- XPO5 (exportin 5): part of, IDA PMID:19965479
- MIR206 (microRNA 206): part of, IGI with AGO2 PMID:31507089; IEA
- DCP2 (decapping mRNA 2): part of, IDA PMID:20616046
- DICER1 (dicer 1, ribonuclease III): part of, IDA PMID:17531811
- LIMD1 (LIM domain containing 1): part of, IDA PMID:20616046
- TNRC6B (trinucleotide repeat containing adaptor 6B): part of, NAS PMID:28781232

Genes annotated directly: part of, IEA (410):
CARMN, DLEU2, DNM3OS, H19, Homo sapiens (human) HSALNT0315058, Homo sapiens (human) HSALNT0315059, Homo sapiens (human) HSALNT0407434, Homo sapiens (human) HSALNT0407435, Homo sapiens (human) microRNA 3179-1, Homo sapiens (human) novel transcript, LINC-PINT, LINC00472, LINC01914, LINC02476, LINC03004, LOC105374506, LOC124903966, MCUR1-AS1, MEG3, MEG8, MEG9, MIR1-1, MIR1-1HG, MIR1-2, MIR100,
MIR100HG, MIR101-1, MIR101-2, MIR103A1, MIR103A2, MIR105-1, MIR105-2, MIR106A, MIR106AHG, MIR106B, MIR107, MIR10A, MIR10B, MIR1178, MIR1180, MIR1183, MIR1185-1, MIR1185-2, MIR1207, MIR1208, MIR122, MIR1227, MIR122HG, MIR1237, MIR124-1,
MIR124-1HG, MIR124-2, MIR124-2HG, MIR124-3, MIR1249, MIR1251, MIR1253, MIR125A, MIR125B1, MIR125B2, MIR126, MIR1265, MIR127, MIR1275, MIR128-1, MIR128-2, MIR1287, MIR129-1, MIR129-2, MIR1296, MIR1306, MIR1307, MIR130A, MIR132, MIR133A1,
MIR133A1HG, MIR133A2, MIR133B, MIR134, MIR135A1, MIR135A2, MIR135B, MIR136, MIR137, MIR137HG, MIR138-1, MIR138-2, MIR139, MIR140, MIR141, MIR142, MIR142HG, MIR143, MIR144, MIR145, MIR146A, MIR146B, MIR147A, MIR147B, MIR148A,
MIR148B, MIR149, MIR150, MIR152, MIR153-1, MIR153-2, MIR154, MIR155, MIR155HG, MIR15A, MIR15B, MIR16-1, MIR16-2, MIR17, MIR17HG, MIR181A1, MIR181A1HG, MIR181A2, MIR181B2, MIR181C, MIR1827, MIR183, MIR184, MIR185, MIR186,
MIR187, MIR18A, MIR18B, MIR190A, MIR190B, MIR191, MIR1912, MIR192, MIR193BHG, MIR194-1, MIR194-2, MIR194-2HG, MIR195, MIR196A1, MIR196A2, MIR196B, MIR197, MIR198, MIR199A1, MIR199A2, MIR199B, MIR19A, MIR19B1, MIR19B2, MIR200A,
MIR200B, MIR200C, MIR200CHG, MIR202, MIR202HG, MIR203A, MIR203B, MIR204, MIR205, MIR205HG, MIR20A, MIR20B, MIR21, MIR210, MIR211, MIR212, MIR214, MIR215, MIR216A, MIR216B, MIR217, MIR218-1, MIR218-2, MIR219A1, MIR219A2,
MIR219A2HG, MIR22, MIR221, MIR222, MIR222HG, MIR223, MIR223HG, MIR224, MIR22HG, MIR23A, MIR23AHG, MIR23B, MIR24-1, MIR24-2, MIR25, MIR26A1, MIR26A2, MIR26B, MIR27A, MIR27B, MIR296, MIR299, MIR29A, MIR29B1, MIR29B2,
MIR29B2CHG, MIR29C, MIR300, MIR302A, MIR302B, MIR302C, MIR302D, MIR30A, MIR30B, MIR30C1, MIR30C2, MIR30D, MIR30DHG, MIR30E, MIR3120, MIR3142HG, MIR3179-2, MIR32, MIR320A, MIR320B1, MIR320B2, MIR320C1, MIR320C2, MIR320D1, MIR320D2,
MIR320E, MIR323A, MIR323B, MIR324, MIR326, MIR328, MIR330, MIR331, MIR335, MIR337, MIR338, MIR339, MIR33A, MIR33B, MIR342, MIR345, MIR346, MIR361, MIR365A, MIR365B, MIR367, MIR3677HG, MIR369, MIR370, MIR375,
MIR377, MIR381, MIR382, MIR383, MIR409, MIR410, MIR423, MIR424, MIR425, MIR433, MIR448, MIR450A1, MIR450A2, MIR450B, MIR452, MIR454, MIR455, MIR484, MIR486-1, MIR487A, MIR487B, MIR488, MIR489, MIR490, MIR491,
MIR494, MIR496, MIR497, MIR498, MIR499A, MIR500A, MIR500B, MIR501, MIR502, MIR503, MIR503HG, MIR504, MIR505, MIR539, MIR541, MIR542, MIR544A, MIR548AJ2, MIR548AZ, MIR548D2, MIR548H3, MIR548H4, MIR548M, MIR548X2, MIR550A1,
MIR550A2, MIR550A3, MIR550B1, MIR550B2, MIR551A, MIR551B, MIR552, MIR553, MIR556, MIR558, MIR569, MIR572, MIR573, MIR575, MIR576, MIR577, MIR578, MIR580, MIR581, MIR582, MIR584, MIR586, MIR589, MIR590, MIR592,
MIR593, MIR598, MIR600, MIR601, MIR604, MIR605, MIR607, MIR609, MIR611, MIR612, MIR615, MIR618, MIR621, MIR624, MIR625, MIR626, MIR628, MIR631, MIR632, MIR636, MIR640, MIR642A, MIR643, MIR648, MIR653,
MIR655, MIR656, MIR657, MIR661, MIR665, MIR671, MIR675, MIR676, MIR7-1, MIR7-2, MIR7-3, MIR7-3HG, MIR711, MIR744, MIR761, MIR764, MIR770, MIR873, MIR874, MIR876, MIR877, MIR887, MIR9-1, MIR9-1HG, MIR9-2,
MIR9-2HG, MIR9-3, MIR920, MIR922, MIR92A1, MIR92A2, MIR93, MIR934, MIR936, MIR938, MIR939, MIR940, MIR942, MIR944, MIR96, MIR98, MIR99A, MIR99AHG, MIR99B, MIRLET7A1, MIRLET7A1HG, MIRLET7A2, MIRLET7A3, MIRLET7B, MIRLET7BHG,
MIRLET7C, MIRLET7D, MIRLET7E, MIRLET7F1, MIRLET7F2, MIRLET7G, MIRLET7I, NEAT1, PVT1, RMST

Shown not to apply (1):
- DICER1 : part of, IDA PMID:16357216

Complexes and other annotated entities (685):
- Hsa-Mir-138-P1_pre stem-loop: part of, IEA
- non-protein coding lnc-MON2-2:8: part of, IEA
- HSALNT0348965: part of, IEA
- Hsa-Mir-154-P21_pre stem-loop: part of, IEA
- Hsa-Mir-221-P2a_pre stem-loop: part of, IEA
- HSALNT0019704: part of, IEA
- microRNA hsa-mir-486 precursor (hsa-mir-486-2): part of, IEA
- mir-129 microRNA precursor family: part of, IEA
- Hsa-Mir-296_pre stem-loop: part of, IEA
- Hsa-Mir-221-P1a_pre stem-loop: part of, IEA
- SPACA6 antisense RNA 1 (SPACA6-AS1): part of, IEA
- HSALNT0272107: part of, IEA
- Hsa-Mir-10-P3b_pre stem-loop: part of, IEA
- HSALNT0403084: part of, IEA
- HSALNT0302276: part of, IEA
- MIR22 host gene (ENSG00000282800.1): part of, IEA
- microRNA hsa-mir-495 precursor: part of, IEA
- HSALNT0407751: part of, IEA
- Hsa-Mir-181-P1b_pre stem-loop: part of, IEA
- HSALNT0122632: part of, IEA
- HSALNT0294151: part of, IEA
- microRNA mir-770: part of, IEA
- PREDICTED lncRNA (TCONS_00214859): part of, IEA
- HSALNT0407752: part of, IEA
- non-protein coding lnc-HEPH-1:1: part of, IEA
- HSALNT0379163: part of, IEA
- non-protein coding lnc-TRPC4AP-1:2: part of, IEA
- HSALNT0011292: part of, IEA
- Hsa-Mir-15-P2d_pre stem-loop: part of, IEA
- MIR124-1 host gene (ENSG00000284859.2): part of, IEA
- novel transcript, sense intronic to HOXB3: part of, IEA
- HSALNT0374562: part of, IEA
- HSALNT0296531: part of, IEA
- HSALNT0235905: part of, IEA
- long non-coding RNA NONHSAT204426.1: part of, IEA
- HSALNT0256133: part of, IEA
- HSALNT0294145: part of, IEA
- HSALNT0296527: part of, IEA
- miR-17-92a-1 cluster host gene: part of, IEA
- mir-9/mir-79 microRNA precursor family: part of, IEA
- Hsa-Mir-430-P3_pre stem-loop: part of, IEA
- Hsa-Mir-27-P3_pre stem-loop: part of, IEA
- Hsa-Mir-330-v1_pre stem-loop: part of, IEA
- partial pri-hsa-miRNA 196b variant 1: part of, IEA
- Hsa-Mir-154-P29_pre stem-loop: part of, IEA
- Hsa-Mir-101-P1-v1_pre stem-loop: part of, IEA
- HSALNT0224292: part of, IEA
- HSALNT0160653: part of, IEA
- Hsa-Mir-30-P2a_pre stem-loop: part of, IEA
- Hsa-Mir-362-P5_pre stem-loop: part of, IEA
- Hsa-Let-7-P2a2_pre stem-loop: part of, IEA
- miR-302/367 cluster host gene: part of, IEA
- mir-19 microRNA precursor family: part of, IEA
- HSALNT0226577: part of, IEA
- Hsa-Mir-24-P3_pre stem-loop: part of, IEA
- HSALNT0327937: part of, IEA
- HSALNT0028400: part of, IEA
- Hsa-Mir-551-P1_pre stem-loop: part of, IEA
- HSALNT0235916: part of, IEA
- Hsa-Mir-676_pre stem-loop: part of, IEA
- HSALNT0403515: part of, IEA
- HSALNT0216051: part of, IEA
- Hsa-Mir-205-P4_pre stem-loop: part of, IEA
- microRNA hsa-mir-3529 precursor: part of, IEA
- HSALNT0296529: part of, IEA
- LHRI_LNC685.3: part of, IEA
- Hsa-Mir-489-v2_pre stem-loop: part of, IEA
- microRNA hsa-mir-499b precursor: part of, IEA
- Hsa-Mir-144-v2_pre stem-loop: part of, IEA
- Hsa-Mir-450-P1_pre stem-loop: part of, IEA
- HSALNT0089743: part of, IEA
- HSALNT0283194: part of, IEA
- Hsa-Mir-8-P2a_pre stem-loop: part of, IEA
- Hsa-Mir-194-P2_pre stem-loop: part of, IEA
- non-protein coding lnc-TSPOAP1-1:2: part of, IEA
- Hsa-Mir-192-P2_pre stem-loop: part of, IEA
- Hsa-Mir-30-P2b_pre stem-loop: part of, IEA
- Hsa-Mir-154-P6b_pre stem-loop: part of, IEA
- microRNA hsa-mir-362 precursor: part of, IEA
- PREDICTED lncRNA (TCONS_00214857): part of, IEA
- Hsa-Mir-10-P2c_pre stem-loop: part of, IEA
- HSALNT0390397: part of, IEA
- Hsa-Mir-181-P1a_pre stem-loop: part of, IEA
- Hsa-Mir-486_pre stem-loop: part of, IEA
- MIR22 host gene, transcript variant 4 (MIR22HG): part of, IEA
- non-protein coding lnc-GRM4-1:2: part of, IEA
- lin-4 microRNA precursor: part of, IEA
- maternally expressed 3, transcript variant 19 (MEG3): part of, IEA
- Hsa-Mir-96-P3-v1_pre stem-loop: part of, IEA
- Hsa-Let-7-P2a3_pre stem-loop: part of, IEA
- HSALNT0283197: part of, IEA
- non-protein coding lnc-RHOB-21:1: part of, IEA
- Hsa-Mir-146-P1_pre stem-loop: part of, IEA
- HSALNT0226583: part of, IEA
- Hsa-Mir-154-P12_pre stem-loop: part of, IEA
- Hsa-Mir-342_pre stem-loop: part of, IEA
- Hsa-Mir-874_pre stem-loop: part of, IEA
- HSALNT0096080: part of, IEA
- Hsa-Mir-628_pre stem-loop: part of, IEA
- HSALNT0096064: part of, IEA
- Hsa-Mir-29-P1d-v1_pre stem-loop: part of, IEA
- HSALNT0302275: part of, IEA
- Hsa-Mir-10-P3c_pre stem-loop: part of, IEA
- MIR29B2 and MIR29C host gene: part of, IEA
- HSALNT0029810: part of, IEA
- HOXA10 antisense RNA (HOXA10-AS): part of, IEA
- HSALNT0311512: part of, IEA
- HSALNT0384064: part of, IEA
- long non-coding RNA NONHSAT216778.1: part of, IEA
- Hsa-Mir-133-P3-v2_pre stem-loop: part of, IEA
- MIR124-1 host gene: part of, IEA
- microRNA hsa-mir-3074 precursor: part of, IEA
- Hsa-Mir-328_pre stem-loop: part of, IEA
- cardiac mesoderm enhancer-associated non-coding RNA: part of, IEA
- HSALNT0107176: part of, IEA
- novel transcript, antisense to RUBCN: part of, IEA
- RNA (102-mer) from Homo sapiens (PDB 6LXD, chain D): part of, IEA
- HSALNT0254849: part of, IEA
- miR-101-precursor-9 micro RNA: part of, IEA
- Hsa-Mir-455-v1_pre stem-loop: part of, IEA
- HSALNT0223262: part of, IEA
- Hsa-Mir-320-P2b_pre stem-loop: part of, IEA
- microRNA hsa-mir-411 precursor: part of, IEA
- non-protein coding lnc-MON2-2:2: part of, IEA
- Hsa-Mir-29-P1b-v2_pre stem-loop: part of, IEA
- HSALNT0223265: part of, IEA
- Hsa-Mir-29-P1d-v2_pre stem-loop: part of, IEA
- Hsa-Mir-210_pre stem-loop: part of, IEA
- Hsa-Let-7-P1d_pre stem-loop: part of, IEA
- Hsa-Mir-142-P2-v4_pre stem-loop: part of, IEA
- HSALNT0407758: part of, IEA
- HSALNT0176671: part of, IEA
- mir-30 microRNA precursor: part of, IEA
- HSALNT0230953: part of, IEA
- HSALNT0025178: part of, IEA
- HSALNT0107178: part of, IEA
- Hsa-Mir-30-P1a_pre stem-loop: part of, IEA
- HSALNT0152353: part of, IEA
- Hsa-Mir-124-P3-v1_pre stem-loop: part of, IEA
- HSALNT0283512: part of, IEA
- Hsa-Let-7-P2b3_pre stem-loop: part of, IEA
- Hsa-Mir-96-P3-v2_pre stem-loop: part of, IEA
- microRNA hsa-mir-543 precursor: part of, IEA
- HSALNT0384071: part of, IEA
- Hsa-Mir-184_pre stem-loop: part of, IEA
- HSALNT0334616: part of, IEA
- microRNA hsa-mir-103b precursor (hsa-mir-103b-1): part of, IEA
- HSALNT0407760: part of, IEA
- non-protein coding lnc-HOXA10-1:4: part of, IEA
- Hsa-Mir-320-P4_pre stem-loop: part of, IEA
- long non-coding RNA NONHSAT223577.1: part of, IEA
- Hsa-Mir-101-P1-v2_pre stem-loop: part of, IEA
- Hsa-Mir-218-P4_pre stem-loop: part of, IEA
- HSALNT0330179: part of, IEA
- Hsa-Mir-29-P2b_pre stem-loop: part of, IEA
- Hsa-Mir-154-P26_pre stem-loop: part of, IEA
- HSALNT0407755: part of, IEA
- Hsa-Mir-338-P2-as_pre stem-loop: part of, IEA
- HSALNT0339924: part of, IEA
- Hsa-Mir-370_pre stem-loop: part of, IEA
- HSALNT0073946: part of, IEA
- Hsa-Mir-361-v2_pre stem-loop: part of, IEA
- MIR22 host gene (MIR22HG): part of, IEA
- Hsa-Mir-219-P2-as_pre stem-loop: part of, IEA
- HSALNT0407757: part of, IEA
- non-protein coding lnc-DNASE1L2-2:9: part of, IEA
- HSALNT0354831: part of, IEA
- MIR22 host gene: part of, IEA
- Hsa-Mir-105-P1_pre stem-loop: part of, IEA
- non-protein coding lnc-TSPOAP1-1:1: part of, IEA
- Hsa-Mir-615_pre stem-loop: part of, IEA
- HSALNT0224293: part of, IEA
- HSALNT0128029: part of, IEA
- HSALNT0017514: part of, IEA
- Hsa-Mir-23-P3_pre stem-loop: part of, IEA
- HSALNT0330180: part of, IEA
- microRNA hsa-mir-3184 precursor: part of, IEA
- Hsa-Mir-132-P1_pre stem-loop: part of, IEA
- HSALNT0379203: part of, IEA
- HSALNT0224178: part of, IEA
- HSALNT0394648: part of, IEA
- HSALNT0107177: part of, IEA
- Hsa-Mir-224_pre stem-loop: part of, IEA
- mir-29 microRNA precursor: part of, IEA
- HSALNT0327949: part of, IEA
- HSALNT0296533: part of, IEA
- microRNA miR-97-precursor-6: part of, IEA
- non-protein coding lnc-LEP-2:1: part of, IEA
- HSALNT0107171: part of, IEA
- HSALNT0403514: part of, IEA
- LHRI_LNC1842.12: part of, IEA
- microRNA miR-24-precursor-9: part of, IEA
- HSALNT0166092: part of, IEA
- Hsa-Mir-17-P4a_pre stem-loop: part of, IEA
- Hsa-Mir-154-P19_pre stem-loop: part of, IEA
- microRNA mir-216: part of, IEA
- HSALNT0152345: part of, IEA
- HSALNT0296528: part of, IEA
- mir-196 microRNA precursor family: part of, IEA
- PREDICTED lncRNA (TCONS_00214862): part of, IEA
- PREDICTED lncRNA (TCONS_00214858): part of, IEA
- MIR9-2 host gene (MIR9-2HG): part of, IEA
- Hsa-Mir-130-P3b_pre stem-loop: part of, IEA
- Hsa-Mir-127_pre stem-loop: part of, IEA
- PREDICTED lncRNA (TCONS_00214855): part of, IEA
- non-protein coding lnc-C19orf57-6:5: part of, IEA
- MIR9-2 host gene, transcript variant 12 (MIR9-2HG): part of, IEA
- long intergenic non-protein coding RNA 472: part of, IEA
- Hsa-Mir-21_pre stem-loop: part of, IEA
- HSALNT0248621: part of, IEA
- HSALNT0241994: part of, IEA
- Hsa-Mir-128-P1_pre stem-loop: part of, IEA
- microRNA hsa-mir-122b precursor: part of, IEA
- Hsa-Mir-1287_pre stem-loop: part of, IEA
- non-protein coding lnc-ZNF169-7:5: part of, IEA
- Hsa-Mir-430-P2_pre stem-loop: part of, IEA
- Hsa-Mir-10-P1c-v1_pre stem-loop: part of, IEA
- Hsa-Mir-27-P2_pre stem-loop: part of, IEA
- HSALNT0294155: part of, IEA
- miR-19a-precursor-13 micro RNA: part of, IEA
- Hsa-Mir-96-P1_pre stem-loop: part of, IEA
- microRNA miR-27-precursor-19: part of, IEA
- mir-7 microRNA precursor: part of, IEA
- HSALNT0265128: part of, IEA
- microRNA hsa-mir-3065 precursor: part of, IEA
- Hsa-Mir-592_pre stem-loop: part of, IEA
- Hsa-Let-7-P2b1_pre stem-loop: part of, IEA
- HSALNT0394645: part of, IEA
- Hsa-Mir-154-P11_pre stem-loop: part of, IEA
- HSALNT0403506: part of, IEA
- HSALNT0248620: part of, IEA
- HSALNT0283195: part of, IEA
- HSALNT0360813: part of, IEA
- Hsa-Mir-105-P2_pre stem-loop: part of, IEA
- HSALNT0254850: part of, IEA
- Hsa-Mir-148-P3_pre stem-loop: part of, IEA
- Hsa-Mir-433_pre stem-loop: part of, IEA
- Hsa-Mir-1251_pre stem-loop: part of, IEA
- Hsa-Mir-425_pre stem-loop: part of, IEA
- Hsa-Mir-29-P2d_pre stem-loop: part of, IEA
- HSALNT0327936: part of, IEA
- lncMGC1: part of, IEA
- Hsa-Mir-15-P1c_pre stem-loop: part of, IEA
- Hsa-Mir-8-P2b_pre stem-loop: part of, IEA
- HSALNT0269784: part of, IEA
- Hsa-Mir-132-P2_pre stem-loop: part of, IEA
- HSALNT0011410: part of, IEA
- maternally expressed 3, transcript variant 18 (MEG3): part of, IEA
- HSALNT0282123: part of, IEA
- HSALNT0294149: part of, IEA
- HSALNT0235912: part of, IEA
- HSALNT0254853: part of, IEA
- LHRI_LNC685.1: part of, IEA
- miR-19b-precursor-13 micro RNA: part of, IEA
- HSALNT0407750: part of, IEA
- Hsa-Mir-362-P3b_pre stem-loop: part of, IEA
- HSALNT0017518: part of, IEA
- HSALNT0254852: part of, IEA
- HSALNT0394646: part of, IEA
- Hsa-Mir-197_pre stem-loop: part of, IEA
- Hsa-Mir-217-v2_pre stem-loop: part of, IEA
- long intergenic non-protein coding RNA, p53 induced transcript: part of, IEA
- LHRI_LNC1842.5: part of, IEA
- HSALNT0353738: part of, IEA
- HSALNT0175381: part of, IEA
- Hsa-Mir-19-P1a_pre stem-loop: part of, IEA
- Hsa-Mir-92-P2a_pre stem-loop: part of, IEA
- Hsa-Mir-129-P1_pre stem-loop: part of, IEA
- HSALNT0361021: part of, IEA
- non-protein coding lnc-DNASE1L2-2:10: part of, IEA
- Hsa-Mir-92-P2d_pre stem-loop: part of, IEA
- HSALNT0297340: part of, IEA
- Hsa-Mir-203-v1_pre stem-loop: part of, IEA
- HSALNT0294146: part of, IEA
- MIR223 host gene: part of, IEA
- Hsa-Mir-145_pre stem-loop: part of, IEA
- Hsa-Mir-128-P2_pre stem-loop: part of, IEA

Identifier: GO:0016442
Synonyms: RNA-induced silencing complex
Parent terms: is a RNAi effector complex
